Organism: Homo sapiens
Source: Harmonizome dataset HMDB Metabolites of Enzymes
Set type: metabolite
Association: protein-metabolite associations by manual literature curation
Measurement: association by literature curation

Genes (42):
PLD1, ATP8B1, ATP10D, PLSCR2, ATP10A, PEBP1, PLSCR4, PLA2G5, PLSCR5, ABHD4, PLA2G1B, PLA2G10, ATP10B, NAPEPLD, PLTP, PEBP4, PLA2G12B, ATP8A1, ATP11C, PLA2G2D, SELENOI, ATP8B4, ATP8B3, PLSCR1, PLA2G3,
PLA2G2E, ATP8A2, ATP9A, PEMT, PLA2G4A, PLA2G4B, PLA2G2F, ATP8B2, PLA2G6, CEPT1, PLD3, PISD, ATP11A, PLSCR3, PLD2, ATP11B, PLD4

Gene set: PE(22:5(4Z,7Z,10Z,13Z,16Z)/20:4(8Z,11Z,14Z,17Z))
Link: http://www.hmdb.ca/metabolites/HMDB09631
